Set: nuclear localization sequence binding (GO:0008139)
Species: Caenorhabditis elegans
Database: WormEnrichr library GO Molecular Function 2018
Set type: genes annotated to a Gene Ontology molecular function

Genes (9):
imb-3, npp-7, npp-14, T16G12.6, tsr-1, imb-2, npp-10, ima-1, imb-1
